Organism: Xenopus tropicalis
Source: Alliance of Genome Resources disease annotations
Evidence codes: IEA electronic annotation

Associated genes (134):
- dpysl2 (dihydropyrimidinase like 2): marker via orthology, IEA based on Dpysl2 (Rno)
- src (SRC proto-oncogene, non-receptor tyrosine kinase): implicated via orthology, IEA based on Src (Rno)
- htra2 (htra serine peptidase 2): marker via orthology, IEA based on Htra2 (Rno)
- pafah1b2 (platelet activating factor acetylhydrolase 1b catalytic subunit 2): marker via orthology, IEA based on Pafah1b2 (Rno)
- h2ax.2 (H2A.X variant histone, gene 2): implicated via orthology, IEA based on H2ax (Rno)
- kcnj11 (potassium inwardly rectifying channel subfamily J member 11): marker via orthology, IEA based on Kcnj11 (Rno)
- il1b (interleukin 1 beta): marker via orthology, IEA based on Il1b (Rno)
- prkcb (protein kinase C beta): marker via orthology, IEA based on Prkcb (Rno)
- apcs.2 (amyloid P component, serum, gene 2): marker via orthology, IEA based on Crp (Rno)
- crp.1 (C-reactive protein, pentraxin-related, gene 1): marker via orthology, IEA based on Crp (Rno)
- ncf2 (neutrophil cytosolic factor 2): implicated via orthology, IEA based on Ncf2 (Rno)
- casp2 (caspase 2): marker via orthology, IEA based on Casp2 (Rno)
- LOC105946710 (C-C motif chemokine 4 homolog): marker via orthology, IEA based on Ccl3 (Rno), Ccl4 (Rno)
- ntf3 (neurotrophin 3): marker via orthology, IEA based on Ntf3 (Rno)
- LOC101731336 (urokinase plasminogen activator surface receptor-like): marker via orthology, IEA based on Plaur (Rno)
- grik1 (glutamate receptor, ionotropic, kainate 1): implicated via orthology, IEA based on Grik1 (Rno)
- sstr4 (somatostatin receptor 4): marker via orthology, IEA based on Sstr4 (Rno)
- ccl14 (C-C motif chemokine ligand 14): marker via orthology, IEA based on Ccl4 (Rno)
- gjb2 (gap junction protein beta 2): marker via orthology, IEA based on Gjb6 (Rno)
- mfn1 (mitofusin 1): marker via orthology, IEA based on Mfn1 (Rno)
- apcs.3 (amyloid P component, serum gene 1): marker via orthology, IEA based on Crp (Rno)
- casp10 (caspase 10): marker via orthology, IEA based on Casp8 (Rno)
- alad (aminolevulinate dehydratase): marker via orthology, IEA based on Alad (Rno)
- hmox1 (heme oxygenase 1): marker via orthology, IEA based on Hmox1 (Rno)
- acan (aggrecan): marker via orthology, IEA based on Acan (Rno)
- npy (neuropeptide Y): marker via orthology, IEA based on Npy (Rno)
- adam9 (ADAM metallopeptidase domain 9): marker via orthology, IEA based on Adam9 (Rno)
- ogg1 (8-oxoguanine DNA glycosylase): marker via orthology, IEA based on Ogg1 (Rno)
- plat (plasminogen activator, tissue): implicated via orthology, IEA based on Plat (Rno)
- ptgs2 (prostaglandin-endoperoxide synthase 2): implicated via orthology, IEA based on Ptgs2 (Rno)
- casp8 (caspase 8): marker via orthology, IEA based on Casp8 (Rno)
- casp6 (caspase 6): implicated via orthology, IEA based on Casp6 (Rno)
- il6st (interleukin 6 cytokine family signal transducer): marker via orthology, IEA based on Il6st (Rno)
- apex1 (APEX nuclease (multifunctional DNA repair enzyme) 1): marker via orthology, IEA based on Apex1 (Rno)
- ckmt1b (creatine kinase, mitochondrial 1B): marker via orthology, IEA based on Ckmt1 (Rno)
- pafah1b1 (platelet activating factor acetylhydrolase 1b regulatory subunit 1): marker via orthology, IEA based on Pafah1b1 (Rno)
- cxcl12 (C-X-C motif chemokine ligand 12): marker via orthology, IEA based on Cxcl12 (Rno)
- olig2 (oligodendrocyte lineage transcription factor 2): marker via orthology, IEA based on Olig2 (Rno)
- LOC101730495 (C-reactive protein): marker via orthology, IEA based on Crp (Rno)
- hspa1b (heat shock protein family A (Hsp70) member 1B): marker via orthology, IEA based on HSPA1A (Hsa)
- becn1 (beclin 1, autophagy related): marker via orthology, IEA based on Becn1 (Rno)
- dab1 (Dab, reelin signal transducer, homolog 1): marker via orthology, IEA based on Dab1 (Rno)
- abat (4-aminobutyrate aminotransferase): implicated via orthology, IEA based on Abat (Rno)
- ptprz1 (protein tyrosine phosphatase, receptor type Z1): marker via orthology, IEA based on Ptprz1 (Rno)
- cnr1 (cannabinoid receptor 1 (brain)): marker via orthology, IEA based on Cnr1 (Rno)
- ppp1r1b (protein phosphatase 1 regulatory inhibitor subunit 1B): implicated via orthology, IEA based on Ppp1r1b (Rno)
- reln (reelin): marker via orthology, IEA based on Reln (Rno)
- cxcl2 (C-X-C motif chemokine ligand 2): marker via orthology, IEA based on Cxcl1 (Rno)
- gsk3b (glycogen synthase kinase 3 beta): marker via orthology, IEA based on Gsk3b (Rno)
- nqo1 (NAD(P)H dehydrogenase, quinone 1): marker via orthology, IEA based on Nqo1 (Rno)
- gria2 (glutamate receptor, ionotropic, AMPA 2): marker via orthology, IEA based on Gria2 (Rno)
- ghsr (growth hormone secretagogue receptor): marker via orthology, IEA based on Ghsr (Rno)
- rgs4 (regulator of G-protein signaling 4): marker via orthology, IEA based on Rgs4 (Rno)
- adam10 (ADAM metallopeptidase domain 10): marker via orthology, IEA based on Adam10 (Rno)
- slc8a1 (solute carrier family 8 (sodium/calcium exchanger), member 1): marker via orthology, IEA based on Slc8a1 (Rno)
- LOC100487834 (aquaporin-4): implicated via orthology, IEA based on Aqp4 (Rno)
- osbpl2 (oxysterol binding protein like 2): marker via orthology, IEA based on Osbpl2 (Rno)
- gria1 (glutamate receptor, ionotropic, AMPA 1): marker via orthology, IEA based on Gria1 (Rno)
- slc8a2 (solute carrier family 8 member A2): marker via orthology, IEA based on Slc8a2 (Rno)
- slc6a8 (solute carrier family 6 member 8): marker via orthology, IEA based on Slc6a8 (Rno)
- idh2 (isocitrate dehydrogenase 2 (NADP+), mitochondrial): implicated via orthology, IEA based on Idh2 (Rno)
- snta1 (syntrophin, alpha 1): marker via orthology, IEA based on Snta1 (Rno)
- LOC100494645 (C-reactive protein): marker via orthology, IEA based on Crp (Rno)
- casp3.2 (caspase 3, gene 2): marker via orthology, IEA based on Casp3 (Rno)
- socs3 (suppressor of cytokine signaling 3): marker via orthology, IEA based on Socs3 (Rno)
- il18 (interleukin 18 gene 1): implicated via orthology, IEA based on Il18 (Rno)
- h2ax (H2A.X variant histone): implicated via orthology, IEA based on H2ax (Rno)
- qdpr (quinoid dihydropteridine reductase): marker via orthology, IEA based on Qdpr (Rno)
- ptk2b (protein tyrosine kinase 2 beta): marker via orthology, IEA based on Ptk2b (Rno)
- gabrb3 (gamma-aminobutyric acid (GABA) A receptor, beta 3): marker via orthology, IEA based on Gabrb3 (Rno)
- hsp70 (heat shock 70kDa protein): marker via orthology, IEA based on HSPA1A (Hsa)
- ccr2 (chemokine (C-C motif) receptor 2): marker via orthology, IEA based on Ccr5 (Rno)
- grin2b (glutamate receptor, ionotropic, N-methyl D-aspartate 2B): marker via orthology, IEA based on Grin2b (Rno)
- ccnd1 (cyclin D1): implicated via orthology, IEA based on Ccnd1 (Rno)
- LOC101731406 (urokinase plasminogen activator surface receptor-like): marker via orthology, IEA based on Plaur (Rno)
- bid (BH3 interacting domain death agonist): marker via orthology, IEA based on Bid (Rno)
- bdnf (brain-derived neurotrophic factor): implicated via orthology, IEA based on BDNF (Hsa), Bdnf (Rno)
- aif1l (allograft inflammatory factor 1-like): marker via orthology, IEA based on Aif1 (Rno)
- cfl1 (cofilin 1 (non-muscle)): marker via orthology, IEA based on Cfl1 (Rno)
- grin1 (glutamate ionotropic receptor NMDA type subunit 1): marker via orthology, IEA based on Grin1 (Rno)
- nr3c1 (nuclear receptor subfamily 3 group C member 1): marker via orthology, IEA based on Nr3c1 (Rno)
- mmp9.2 (matrix metallopeptidase 9 gene 2): marker via orthology, IEA based on Mmp9 (Rno)
- crp.2 (C-reactive protein, pentraxin-related, gene 2): marker via orthology, IEA based on Crp (Rno)
- abcc2 (ATP binding cassette subfamily C member 2): marker via orthology, IEA based on Abcc2 (Rno)
- grin2a (glutamate receptor, ionotropic, N-methyl D-aspartate 2A): marker via orthology, IEA based on Grin2a (Rno)
- nefh (neurofilament heavy chain): marker via orthology, IEA based on NEFH (Hsa)
- LOC100496716 (interleukin-18): implicated via orthology, IEA based on Il18 (Rno)
- atm (ATM serine/threonine kinase): marker via orthology, IEA based on Atm (Rno)
- tfam (transcription factor A, mitochondrial): marker via orthology, IEA based on Tfam (Rno)
- rela (RELA proto-oncogene, NF-kB subunit): implicated via orthology, IEA based on Rela (Rno)
- abcg2 (ATP binding cassette subfamily G member 2 (Junior blood group)): marker via orthology, IEA based on Abcg2 (Rno)
- bax (BCL2-associated X protein): marker via orthology, IEA based on Bax (Rno)
- XB5886928 (uncharacterized XB5886928): marker via orthology, IEA based on Crp (Rno)
- bcl2l1 (BCL2 like 1): marker via orthology, IEA based on Bcl2l1 (Rno)
- LOC105946938 (interleukin-1 beta-like): marker via orthology, IEA based on Il1b (Rno)
- LOC100489750 (C-reactive protein): marker via orthology, IEA based on Crp (Rno)
- hcn1 (hyperpolarization activated cyclic nucleotide gated potassium channel 1): marker via orthology, IEA based on Hcn1 (Rno)
- LOC108644479 (C-reactive protein): marker via orthology, IEA based on Crp (Rno)
- hrh3 (histamine receptor H3): marker via orthology, IEA based on Hrh3 (Rno)
- mef2c (MADS box transcription enhancer factor 2, polypeptide C (myocyte enhancer factor 2C)): marker via orthology, IEA based on Mef2c (Rno)
- kcnc4 (potassium channel, voltage gated Shaw related subfamily C, member 4): marker via orthology, IEA based on Kcnc4 (Rno)
- LOC100489659 (C-reactive protein): marker via orthology, IEA based on Crp (Rno)
- LOC100490829 (C-reactive protein): marker via orthology, IEA based on Crp (Rno)
- xrn2 (5'-3' exoribonuclease): marker via orthology, IEA based on Xrn2 (Rno)
- MGC108147 (MGC108147 protein): marker via orthology, IEA based on Crp (Rno)
- sod2 (superoxide dismutase 2): marker via orthology, IEA based on Sod2 (Rno)
- ascl1 (achaete-scute family bHLH transcription factor 1): marker via orthology, IEA based on Ascl1 (Rno)
- cyp11a1 (cytochrome P450 family 11 subfamily A member 1): marker via orthology, IEA based on Cyp11a1 (Rno)
- nlgn1 (neuroligin 1): marker via orthology, IEA based on Nlgn1 (Rno)
- hsd11b1 (hydroxysteroid (11-beta) dehydrogenase 1): marker via orthology, IEA based on Hsd11b1 (Rno)
- slc8a3 (solute carrier family 8 (sodium/calcium exchanger), member 3): marker via orthology, IEA based on Slc8a3 (Rno)
- ptger2 (prostaglandin E receptor 2): implicated via orthology, IEA based on Ptger2 (Rno)
- prox1 (prospero homeobox 1): marker via orthology, IEA based on Prox1 (Rno)
- elavl4 (ELAV like neuron-specific RNA binding protein 4): marker via orthology, IEA based on Elavl4 (Rno)
- XB5810166 (uncharacterized XB5810166): marker via orthology, IEA based on Crp (Rno)
- nrg1 (neuregulin 1): marker via orthology, IEA based on Nrg1 (Rno)
- aqp1 (aquaporin 1 (Colton blood group)): marker via orthology, IEA based on Aqp1 (Rno)
- LOC100487769 (C-reactive protein): marker via orthology, IEA based on Crp (Rno)
- erbb4 (erb-b2 receptor tyrosine kinase 4): implicated via orthology, IEA based on Erbb4 (Rno)
- nt5e (5'-nucleotidase, ecto (CD73)): marker via orthology, IEA based on Nt5e (Rno)
- bcl2 (B-cell CLL/lymphoma 2): marker via orthology, IEA based on Bcl2 (Rno)
- h2ac16 (H2A clustered histone 16): implicated via orthology, IEA based on H2ax (Rno)
- ank3 (ankyrin 3, node of Ranvier (ankyrin G)): marker via orthology, IEA based on Ank3 (Rno)
- kcnk3 (potassium channel, two pore domain subfamily K, member 3): marker via orthology, IEA based on Kcnk3 (Rno)
- aqp4 (aquaporin 4): implicated via orthology, IEA based on Aqp4 (Rno)
- LOC100489587 (C-reactive protein): marker via orthology, IEA based on Crp (Rno)
- polg (polymerase (DNA) gamma, catalytic subunit): marker via orthology, IEA based on Polg (Rno)
- ccl4 (C-C motif chemokine ligand 4): marker via orthology, IEA based on Ccl3 (Rno), Ccl4 (Rno)
- hspa1l (heat shock protein family A (Hsp70) member 1 like): marker via orthology, IEA based on HSPA1A (Hsa)
- nlgn2 (neuroligin 2): marker via orthology, IEA based on Nlgn2 (Rno)
- grn (granulin): marker via orthology, IEA based on Grn (Rno)
- mtor (mechanistic target of rapamycin kinase): implicated via orthology, IEA based on Mtor (Rno)
- bcl2l2 (BCL2-like 2): marker via orthology, IEA based on Bcl2l2 (Rno)
- tnf (tumor necrosis factor): marker via orthology, IEA based on Tnf (Rno)

Disease: status epilepticus
A prolonged seizure or seizures repeated frequently enough to prevent recovery between episodes occurring over a period of 20-30 minutes. The most common subtype is generalized tonic-clonic status epilepticus, a potentially fatal condition associated with neuronal injury and respiratory and metabolic dysfunction. Nonconvulsive forms include petit mal status and complex partial status, which may manifest as behavioral disturbances. Simple partial status epilepticus consists of persistent motor, sensory, or autonomic seizures that do not impair cognition (see also EPILEPSIA PARTIALIS CONTINUA). Subclinical status epilepticus generally refers to seizures occurring in an unresponsive or comatose individual in the absence of overt signs of seizure activity. (From N Engl J Med 1998 Apr 2;338(14):970-6; Neurologia 1997 Dec;12 Suppl 6:25-30)
Identifier: DOID:1824
Synonyms: absence status; Complex Partial Status Epilepticus; Electrographic Status Epilepticus; Generalized Convulsive Status Epilepticus; Generalized Status Epilepticus; grand mal status
Parent terms: is a epilepsy
